# ADCY8

Organism: Homo sapiens
Source: Harmonizome dataset Pathway Commons Protein-Protein Interactions
Set type: interacting protein
Association: protein-protein associations from low-throughput or high-throughput protein-protein interaction data
Measurement: association by data aggregation

adenylate cyclase 8 (brain). Adenylate cyclase is a membrane bound enzyme that catalyses the formation of cyclic AMP from ATP. The enzymatic activity is under the control of several hormones, and different polypeptides participate in the transduction of the signal from the receptor to the catalytic moiety. Stimulatory or inhibitory receptors (Rs and Ri) interact with G proteins (Gs and Gi) that exhibit GTPase activity and they modulate the activity of the catalytic subunit of the adenylyl cyclase [provided by RefSeq, Jul 2008] (NCBI Entrez Gene Database, 114)

Genes (65):
- HCN1 (hyperpolarization activated cyclic nucleotide gated potassium channel 1)
- PRKACA (protein kinase cAMP-activated catalytic subunit alpha)
- EDNRA (endothelin receptor type A)
- HAX1 (HCLS1 associated protein X-1)
- LIMA1 (LIM domain and actin binding 1)
- CFTR (CF transmembrane conductance regulator)
- LIN7C (lin-7 cell polarity scaffold C)
- PRKAR2A (protein kinase cAMP-dependent type II regulatory subunit alpha)
- EXO1 (exonuclease 1)
- ELOB (elongin B)
- GNAS (GNAS complex locus)
- HCN3 (hyperpolarization activated cyclic nucleotide gated potassium channel 3)
- XPNPEP3 (X-prolyl aminopeptidase 3)
- CALM1 (calmodulin 1)
- WFS1 (wolframin ER transmembrane glycoprotein)
- PRKACB (protein kinase cAMP-activated catalytic subunit beta)
- RAPGEF4 (Rap guanine nucleotide exchange factor 4)
- GNAI3 (G protein subunit alpha i3)
- TJP1 (tight junction protein 1)
- RYK (receptor like tyrosine kinase)
- PRKDC (protein kinase, DNA-activated, catalytic subunit)
- TIAM1 (TIAM Rac1 associated GEF 1)
- HSPA7 (heat shock protein family A (Hsp70) member 7 (pseudogene))
- CANX (calnexin)
- GNAZ (G protein subunit alpha z)
- TPM3 (tropomyosin 3)
- PSAP (prosaposin)
- GNAL (G protein subunit alpha L)
- SQOR (sulfide quinone oxidoreductase)
- GNAI2 (G protein subunit alpha i2)
- EDN1 (endothelin 1)
- XPO1 (exportin 1)
- GNAI1 (G protein subunit alpha i1)
- PCMT1 (protein-L-isoaspartate (D-aspartate) O-methyltransferase)
- GNAO1 (G protein subunit alpha o1)
- HCN2 (hyperpolarization activated cyclic nucleotide gated potassium and sodium channel 2)
- HCN4 (hyperpolarization activated cyclic nucleotide gated potassium channel 4)
- RAPGEF3 (Rap guanine nucleotide exchange factor 3)
- CLTCL1 (clathrin heavy chain like 1)
- GRN (granulin precursor)
- PRKCE (protein kinase C epsilon)
- CLINT1 (clathrin interactor 1)
- PRKAR1B (protein kinase cAMP-dependent type I regulatory subunit beta)
- PRKAR2B (protein kinase cAMP-dependent type II regulatory subunit beta)
- HSPB1 (heat shock protein family B (small) member 1)
- WSB1 (WD repeat and SOCS box containing 1)
- PRKAR1A (protein kinase cAMP-dependent type I regulatory subunit alpha)
- ATP2A2 (ATPase sarcoplasmic/endoplasmic reticulum Ca2+ transporting 2)
- IQGAP1 (IQ motif containing GTPase activating protein 1)
- APOA2 (apolipoprotein A2)
- CAPNS1 (calpain small subunit 1)
- PPP2CA (protein phosphatase 2 catalytic subunit alpha)
- TJP3 (tight junction protein 3)
- CDH1 (cadherin 1)
- HSPA9 (heat shock protein family A (Hsp70) member 9)
- SNHG32 (small nucleolar RNA host gene 32)
- AKAP5 (A-kinase anchoring protein 5)
- GNA11 (G protein subunit alpha 11)
- CLCA1 (chloride channel accessory 1)
- HCLS1 (hematopoietic cell-specific Lyn substrate 1)
- KPNB1 (karyopherin subunit beta 1)
- TMOD3 (tropomodulin 3)
- HSPA1B (heat shock protein family A (Hsp70) member 1B)
- SEC61A1 (SEC61 translocon subunit alpha 1)
- PRKACG (protein kinase cAMP-activated catalytic subunit gamma)

Link: http://www.ncbi.nlm.nih.gov/gene/114
